Organism: Homo sapiens
Source: Probes & Drugs

Targets (26):
- AGTR1 (angiotensin II receptor type 1): biochemical pActivity 5.22
- ALDH1A1 (aldehyde dehydrogenase 1 family member A1): biochemical pActivity 4.65
- AMPC: biochemical pActivity 4.0
- DDIT3 (DNA damage inducible transcript 3): biochemical pActivity 5.36
- EP300 (EP300 lysine acetyltransferase): biochemical pActivity 4.96
- FFP: biochemical pActivity 4.8
- FTL (ferritin light chain): biochemical pActivity 4.55
- GFER (growth factor, augmenter of liver regeneration): biochemical pActivity 6.55
- HPGD (15-hydroxyprostaglandin dehydrogenase): biochemical pActivity 4.85
- HSD17B10 (hydroxysteroid 17-beta dehydrogenase 10): biochemical pActivity 5.9
- HSP90AA1 (heat shock protein 90 alpha family class A member 1): biochemical pActivity 5.54
- HTT (huntingtin): biochemical pActivity 5.35
- IMPA1 (inositol monophosphatase 1): biochemical pActivity 4.95
- IMPDH1 (inosine monophosphate dehydrogenase 1): biochemical pActivity 5.25
- IMPDH2 (inosine monophosphate dehydrogenase 2): biochemical pActivity 5.68
- KAT2A (lysine acetyltransferase 2A): biochemical pActivity 4.96
- LEF: biochemical pActivity 5.4
- LMNA (lamin A/C): biochemical pActivity 5.25
- MAPK1 (mitogen-activated protein kinase 1): biochemical pActivity 4.4
- MAPT (microtubule associated protein tau): biochemical pActivity 5.08
- NPSR1 (neuropeptide S receptor 1): biochemical pActivity 5.1
- PF3D7_1443900: biochemical pActivity 5.45
- RORC (RAR related orphan receptor C): biochemical pActivity 5.62
- RTT109: biochemical pActivity 5.21
- TGR: biochemical pActivity 6.3
- TP53 (tumor protein p53): biochemical pActivity 4.7

Compound: PD148245
